GO term: otic placode development
Species: Rattus norvegicus
Database: Gene Ontology annotations
Description: The process whose specific outcome is the progression of an otic placode over time, from its formation to the mature structure.
Identifier: GO:1905040
Synonyms: placoda otica development
Parent terms: is a ectodermal placode development
Aspect: biological process
Evidence codes: IEA electronic annotation; ISO sequence orthology

Genes annotated directly (2):
- Foxi3 (forkhead box I3): involved in, ISO
- Nrp1 (neuropilin 1): involved in, IEA; ISO
